Organism: Mus musculus
Source: miEAA, GO Annotations indirect mature

microRNAs (3):
- mmu-miR-743b-3p
- mmu-miR-743a-3p
- mmu-miR-34b-5p

microRNA set: leukocyte aggregation (GO:0070486)
